# PLEKHG3

Organism: Homo sapiens
Source: Enrichr library huMAP
Set type: proteins that physically interact with the named protein or belong to its complex
Resource: http://proteincomplexes.org/

Genes (9):
- ACTG1 (actin gamma 1)
- CFL1 (cofilin 1)
- CFL2 (cofilin 2)
- CORO1C (coronin 1C)
- MYO5A (myosin VA)
- MYO5B (myosin VB)
- MYO5C (myosin VC)
- SSH2 (slingshot protein phosphatase 2)
- TWF1 (twinfilin actin binding protein 1)
